Organism: Homo sapiens
Source: Enrichr library Rummagene transcription factors
Set type: gene sets mined from supplementary tables of open-access papers
Resource: https://rummagene.com/

Genes (37):
ACAD9 ALYREF ANO10 CCDC106 CCDC61 CDK5RAP1 COG1 EFEMP2 FASN FXR1 GPANK1 HSPA5 IQSEC2 LPCAT3 LRP8 MEMO1 NFE2L1 PIP4K2B PXDN RAD54L RIOK3 RNF130 RPL23A SATB1 SHARPIN
SLC25A51 SLC25A52 SLC35E2A SLC35E2B SMC2 TESC TET1 TSR3 UBE4B WIZ YTHDF1 ZFP36L2

Set: PMC4523944-DataSheet1.PDF-5-JRK JRK
Study: PMC4523944
